# regulation of chondrocyte differentiation (GO:0032330)

Organism: Danio rerio
Source: FishEnrichr library GO Biological Process 2018
Set type: genes annotated to a Gene Ontology biological process

Genes (11):
- irx5a (iroquois homeobox 5a)
- irx7 (iroquois homeobox 7)
- loxl2a (lysyl oxidase like 2a)
- loxl2b (lysyl oxidase like 2b)
- pthlha (parathyroid hormone-like hormone a)
- pthlhb (parathyroid hormone-like hormone b)
- rnf2 (ring finger protein 2)
- sox5 (SRY-box transcription factor 5)
- sox6 (SRY-box transcription factor 6)
- sox9a (SRY-box transcription factor 9a)
- sox9b (SRY-box transcription factor 9b)
